# HeadandNeck_Moustafa02_25genes

Organism: Homo sapiens
Source: GeneSigDB
Tissue: Head and Neck Cancer
Study organism: Human
Platform: Custom cDNA Array
Source paper: PMID 11965536, Table31

Table 3. Representative list of under expressed genes in primary HNSCC cells versus primary normal epithelial cells* *The list of all the over expressed genes is available as supplementary information on our web: (http://www.jgh.ca/research/ldi/supplementary/index/html). **The ratio of this gene is the average of two cell lines

Genes (22):
ALDH1A3, AREG, CCND2, CDH1, CLDN7, CTNNAL1, DDR1, GJB5, GSTP1, IL1RN, ITGA3, JUP, KLK10, KRT15, KRT16, KRT17, LAD1, LAMA3, SDC1, TNF, TNFAIP3, TUBA4A
